Organism: Mus musculus (genes given as human orthologs)
Source: Harmonizome dataset MPO Gene-Phenotype Associations
Set type: phenotype
Association: gene-phenotype associations from phenotyping studies of knockout mice
Measurement: association by various assays depending on phenotype

Genes (8):
CIITA, CSF2, FCGR1A, HLA-DQA1, IFNG, NUP98, RFX5, STAT1

Gene set: abnormal macrophage antigen presentation
anomaly in the ability of macrophage phagocytic cells to process and present antigen to T lymphocytes (Mammalian Phenotype Ontology, MP_0002454)
Link: http://www.informatics.jax.org/searches/Phat.cgi?id=MP:0002454
